# Myasthenia familial

Organism: Homo sapiens
Source: Enrichr library Rare Diseases GeneRIF Gene Lists
Set type: genes associated with a disease
Resource: https://www.ncbi.nlm.nih.gov/gene/about-generif

Genes (37):
- SLC18A3 (solute carrier family 18 member A3)
- HLA-B (major histocompatibility complex, class I, B)
- CCR5 (C-C motif chemokine receptor 5)
- HLA-A (major histocompatibility complex, class I, A)
- MIR145 (microRNA 145)
- CD28 (CD28 molecule)
- HLA-DRB1 (major histocompatibility complex, class II, DR beta 1)
- MUSK (muscle associated receptor tyrosine kinase)
- DOK7 (docking protein 7)
- MIR423 (microRNA 423)
- IL6 (interleukin 6)
- CHRNA1 (cholinergic receptor nicotinic alpha 1 subunit)
- MIR151A (microRNA 151a)
- IFNGR1 (interferon gamma receptor 1)
- MIRLET7A1 (microRNA let-7a-1)
- CHRNE (cholinergic receptor nicotinic epsilon subunit)
- PIM1 (Pim-1 proto-oncogene, serine/threonine kinase)
- NRG2 (neuregulin 2)
- NAMPT (nicotinamide phosphoribosyltransferase)
- CA3 (carbonic anhydrase 3)
- PDHA1 (pyruvate dehydrogenase E1 subunit alpha 1)
- CCR2 (C-C motif chemokine receptor 2)
- ENOX1 (ecto-NOX disulfide-thiol exchanger 1)
- CD180 (CD180 molecule)
- TNS4 (tensin 4)
- MIRLET7C (microRNA let-7c)
- GAPDH (glyceraldehyde-3-phosphate dehydrogenase)
- GFPT1 (glutamine--fructose-6-phosphate transaminase 1)
- RAPSN (receptor associated protein of the synapse)
- TNFSF13B (TNF superfamily member 13b)
- HLA-DQB1 (major histocompatibility complex, class II, DQ beta 1)
- AK9 (adenylate kinase 9)
- NFATC1 (nuclear factor of activated T cells 1)
- BIRC5 (baculoviral IAP repeat containing 5)
- IL10 (interleukin 10)
- CHRNB1 (cholinergic receptor nicotinic beta 1 subunit)
- CHRND (cholinergic receptor nicotinic delta subunit)
